Curated gene-disease associations, DisGeNET
Organism: Homo sapiens

CORTICAL DYSPLASIA, COMPLEX, WITH OTHER BRAIN MALFORMATIONS 2: KIF5C
CORTICAL DYSPLASIA, COMPLEX, WITH OTHER BRAIN MALFORMATIONS 3: KIF2A
CORTICAL DYSPLASIA, COMPLEX, WITH OTHER BRAIN MALFORMATIONS 4: TUBG1
CORTICAL DYSPLASIA, COMPLEX, WITH OTHER BRAIN MALFORMATIONS 5: TUBB2A
CORTICAL DYSPLASIA, COMPLEX, WITH OTHER BRAIN MALFORMATIONS 6: TUBB
CORTICAL DYSPLASIA, COMPLEX, WITH OTHER BRAIN MALFORMATIONS 7: TUBB2B
CORTICAL DYSPLASIA, COMPLEX, WITH OTHER BRAIN MALFORMATIONS 9: CTNNA2
CORTICAL MALFORMATIONS, OCCIPITAL: LAMC3, TBR1
CORTISONE REDUCTASE DEFICIENCY 1: H6PD
COWCHOCK SYNDROME: AIFM1
COWDEN SYNDROME 4: KLLN
COWDEN SYNDROME 5: PIK3CA
COWDEN SYNDROME 6: AKT1
COWDEN SYNDROME 7: SEC23B
CRANIODIAPHYSEAL DYSPLASIA, AUTOSOMAL DOMINANT (disorder): SOST
CRANIOECTODERMAL DYSPLASIA 2: WDR35
CRANIOECTODERMAL DYSPLASIA 3: IFT43
CRANIOECTODERMAL DYSPLASIA 4: WDR19
CRANIOFACIAL ANOMALIES AND ANTERIOR SEGMENT DYSGENESIS SYNDROME: VSX1
CRANIOMETAPHYSEAL DYSPLASIA, AUTOSOMAL DOMINANT: ANKH
CRANIOOSTEOARTHROPATHY: HPGD, SLCO2A1
CRANIOSYNOSTOSIS 3: TCF12
CRANIOSYNOSTOSIS 4: ERF
CRANIOSYNOSTOSIS 5, SUSCEPTIBILITY TO: ALX4
CRANIOSYNOSTOSIS 6: ZIC1
CRANIOSYNOSTOSIS 7: SMAD6
CRANIOSYNOSTOSIS AND DENTAL ANOMALIES: IL11RA, IL11
CRANIOSYNOSTOSIS, TYPE 2: MSX2
CRISPONI/COLD-INDUCED SWEATING SYNDROME 3: KLHL7
CROUZON SYNDROME WITH ACANTHOSIS NIGRICANS (disorder): FGFR3
CTLA4 Haploinsufficiency: CTLA4
CTLA4 deficiency: CTLA4
CULLER-JONES SYNDROME: GLI2
CUTANEOUS TELANGIECTASIA AND CANCER SYNDROME, FAMILIAL: ATR
CUTIS LAXA, AUTOSOMAL DOMINANT 1: ELN
CUTIS LAXA, AUTOSOMAL DOMINANT 3: ALDH18A1
CUTIS LAXA, AUTOSOMAL RECESSIVE, TYPE IB: EFEMP2
CUTIS LAXA, AUTOSOMAL RECESSIVE, TYPE IIC: ATP6V1E1, ATP6V1A, ATP6V0A2
CUTIS LAXA, AUTOSOMAL RECESSIVE, TYPE IID: ATP6V1A, ATP6V1E1, ATP6V0A2
CUTIS LAXA, AUTOSOMAL RECESSIVE, TYPE IIIB: PYCR1
